# Reduced platelet dense granules

Organism: Homo sapiens
Source: Human Phenotype Ontology gene annotations

Decreased number of platelet dense granules, a type of platelet organelle.

Genes with this phenotype in their diseases (2):
- IKZF5 (IKAROS family zinc finger 5): thrombocytopenia 7 (OMIM:619130, 2/2)
- BLOC1S5 (biogenesis of lysosomal organelles complex 1 subunit 5): Hermansky-Pudlak syndrome 11 (OMIM:619172, 2/2)

Identifier: HP:0033535
Parent terms: is a Abnormal number of dense granules
